# negative regulation of osteoblast differentiation

Organism: Homo sapiens
Source: Harmonizome dataset GO Biological Process Annotations
Set type: biological process
Association: gene-biological process associations from curated gene annotations
Measurement: association by literature curation

Any process that stops, prevents, or reduces the frequency, rate or extent of osteoblast differentiation. (Gene Ontology, GO_0045668)

Genes (37):
- AREG (amphiregulin)
- AXIN2 (axin 2)
- CDK6 (cyclin dependent kinase 6)
- CHRD (chordin)
- CITED1 (Cbp/p300 interacting transactivator with ED-rich tail 1)
- FGF23 (fibroblast growth factor 23)
- HAND2 (heart and neural crest derivatives expressed 2)
- HDAC4 (histone deacetylase 4)
- HDAC5 (histone deacetylase 5)
- HDAC7 (histone deacetylase 7)
- HOXA2 (homeobox A2)
- ID1 (inhibitor of DNA binding 1)
- ID2 (inhibitor of DNA binding 2)
- ID3 (inhibitor of DNA binding 3)
- IGFBP5 (insulin like growth factor binding protein 5)
- LIMD1 (LIM domain containing 1)
- LRP5 (LDL receptor related protein 5)
- MEN1 (menin 1)
- NBR1 (NBR1 autophagy cargo receptor)
- NOCT (nocturnin)
- NOG (noggin)
- NOTCH1 (notch receptor 1)
- OSTN (osteocrin)
- PTCH1 (patched 1)
- RIOX1 (ribosomal oxygenase 1)
- SEMA4D (semaphorin 4D)
- SFRP1 (secreted frizzled related protein 1)
- SKI (SKI proto-oncogene)
- SMAD3 (SMAD family member 3)
- SOX2 (SRY-box transcription factor 2)
- SUFU (SUFU negative regulator of hedgehog signaling)
- TNF (tumor necrosis factor)
- TOB1 (transducer of ERBB2, 1)
- TWIST1 (twist family bHLH transcription factor 1)
- TWIST2 (twist family bHLH transcription factor 2)
- TWSG1 (twisted gastrulation BMP signaling modulator 1)
- UCMA (upper zone of growth plate and cartilage matrix associated)

Link: http://amigo.geneontology.org/amigo/term/GO:0045668
